# RGS19

Organism: Homo sapiens
Source: Harmonizome dataset Pathway Commons Protein-Protein Interactions
Set type: interacting protein
Association: protein-protein associations from low-throughput or high-throughput protein-protein interaction data
Measurement: association by data aggregation

regulator of G-protein signaling 19. G proteins mediate a number of cellular processes. The protein encoded by this gene belongs to the RGS (regulators of G-protein signaling) family and specifically interacts with G protein, GAI3. This protein is a guanosine triphosphatase-activating protein that functions to down-regulate Galpha i/Galpha q-linked signaling. Alternatively spliced transcript variants encoding the same protein isoform have been found for this gene. [provided by RefSeq, Jul 2008] (NCBI Entrez Gene Database, 10287)

Genes (25):
CSNK2A1, CSNK2A2, DNM1, DYNLT1, GCH1, GDE1, GIPC1, GNA11, GNA14, GNA15, GNAI1, GNAI2, GNAI3, GNAO1, GNAQ, GNAZ, MAPK1, MAPK6, NRF1, NTRK1, OPRL1, OSTM1, PRKCA, TGFBR1, UBC

Link: http://www.ncbi.nlm.nih.gov/gene/10287
